nuclear pre-replicative complex
Sus scrofa, Gene Ontology annotations

A protein-DNA complex assembled at eukaryotic DNA replication origins during late mitosis and G1, allowing the origin to become competent, or 'licensed', for replication. The complex normally includes the origin recognition complex (ORC), Cdc6, Cdt1 and the MiniChromosome Maintenance (Mcm2-7) proteins.

Identifier: GO:0005656
Synonyms: eukaryotic pre-replicative complex
Parent terms: is a pre-replicative complex; is a nuclear protein-containing complex; part of nucleoplasm
Aspect: cellular component
Evidence codes: IBA biological aspect of ancestor

Genes annotated directly (2):
- ORC3 (origin recognition complex subunit 3): part of, IBA
- WDR18 (WD repeat domain 18): part of, IBA
